# negative regulation of calcium ion transmembrane transport via high voltage-gated calcium channel

Organism: Mus musculus
Source: Gene Ontology annotations
Aspect: biological process
Evidence codes: IDA direct assay; IEA electronic annotation; IMP mutant phenotype; ISO sequence orthology

Any process that stops, prevents or reduces the frequency, rate or extent of calcium ion transmembrane transport via high voltage-gated calcium channel.

Genes annotated directly (5):
- Bin1 (bridging integrator 1): involved in, IMP (occurs in cardiac muscle cell) PMID:24836577
- Fbxo11 (F-box protein 11): involved in, ISO
- Rem1 (rad and gem related GTP binding protein 1): acts upstream of or within, IDA (occurs in skeletal muscle) PMID:26078055
- Sestd1 (SEC14 and spectrin domains 1): involved in, IEA; ISO
- Ubr3 (ubiquitin protein ligase E3 component n-recognin 3): involved in, ISO; IEA

Identifier: GO:1904878
Synonyms: down regulation of generation of L-type calcium current; down-regulation of generation of L-type calcium current; downregulation of generation of L-type calcium current
Parent terms: is a regulation of calcium ion transmembrane transport via high voltage-gated calcium channel; is a negative regulation of calcium ion transmembrane transport
Regulates: negatively regulates calcium ion transmembrane transport via high voltage-gated calcium channel
